Organism: Drosophila melanogaster
Source: FlyEnrichr library GO Cellular Component 2018
Set type: genes annotated to a Gene Ontology cellular component

Genes (13):
Brr2, CG4849, Dim1, holn1, obe, Prp18, Prp8, SmB, SmD1, SmD2, SmD3, SmE, SNRPG

Set: U5 snRNP (GO:0005682)
